# TG(18:2(9Z,12Z)/16:0/20:2(11Z,14Z))[iso6]

Organism: Homo sapiens
Source: Harmonizome dataset HMDB Metabolites of Enzymes
Set type: metabolite
Association: protein-metabolite associations by manual literature curation
Measurement: association by literature curation

Genes (26):
APOC2, CEL, CES1, DGAT1, DGAT2, GPAT3, LIPC, LIPE, LIPF, LIPG, LPL, MGLL, MOGAT1, MOGAT2, MOGAT3, MTTP, P4HB, PLB1, PLIN4, PNLIP, PNLIPRP1, PNLIPRP2, PNLIPRP3, PNPLA2, PNPLA3,
PNPLA4

Link: http://www.hmdb.ca/metabolites/HMDB10474
